Organism: Mus musculus
Source: miEAA, GO Annotations indirect mature

microRNAs (14):
- mmu-miR-1264-3p
- mmu-miR-149-5p
- mmu-miR-181a-5p
- mmu-miR-223-3p
- mmu-miR-24-3p
- mmu-miR-3062-5p
- mmu-miR-340-5p
- mmu-miR-34b-5p
- mmu-miR-466b-3p
- mmu-miR-466c-3p
- mmu-miR-466p-3p
- mmu-miR-5098
- mmu-miR-694
- mmu-miR-7b-5p

microRNA set: NSL complex (GO:0044545)
